# histone H3K36 demethylase activity

Organism: Xenopus laevis
Source: Gene Ontology annotations
Aspect: molecular function
Evidence codes: ISS sequence or structural similarity

Catalysis of the removal of a methyl group from a modified lysine residue at position 36 of the histone H3 protein. This is a dioxygenase reaction that is dependent on Fe(II) and 2-oxoglutarate.

Genes annotated directly (1):
- kdm2b.L (lysine (K)-specific demethylase 2B L homeolog): enables, ISS

Further genes annotated to more specific terms (2):
- kdm2a.L (lysine (K)-specific demethylase 2A L homeolog)
- riox1.L (ribosomal oxygenase 1 L homeolog)

Identifier: GO:0051864
Synonyms: [histone-H3]-lysine-36 demethylase activity; histone demethylase activity (H3-K36 specific); histone H3-K36 demethylase activity; histone H3-lysine-36 demethylase activity; histone H3-methyl-lysine-36 demethylase activity; histone-lysine (H3-K36) demethylase activity
Parent terms: is a 2-oxoglutarate-dependent dioxygenase activity; is a histone H3 demethylase activity
Child terms with annotated genes: histone H3K36me/H3K36me2 demethylase activity (3)
